# Pontocerebellar Hypoplasia Type 2

Organism: Homo sapiens
Source: DisGeNET, all sources
Class: Disease or Syndrome; Congenital Abnormality

Score 0.3 or more (4):
- TSEN2 (tRNA splicing endonuclease subunit 2)
- SEPSECS (Sep (O-phosphoserine) tRNA:Sec (selenocysteine) tRNA synthase)
- TSEN34 (tRNA splicing endonuclease subunit 34)
- TSEN15 (tRNA splicing endonuclease subunit 15)

Score below 0.1, mostly text-mined (2):
- TSEN54 (tRNA splicing endonuclease subunit 54)
- TRIP13 (thyroid hormone receptor interactor 13)

UMLS: C2932714
